# Hnf1b (HNF1 homeobox B)

Organism: Mus musculus
Source: TFLink, small- and large-scale evidence

Targets (3092):
1810024B03Rik, 2210016L21Rik, 2310022A10Rik, 2810021J22Rik, 2810408A11Rik, 4833439L19Rik, 4930558K02Rik, 4931422A03Rik, 4933406P04Rik, 5730596B20Rik, 6030469F06Rik, 9130230L23Rik, 9530068E07Rik, A130057D12Rik, A1cf, AA986860, Aaas, Aadac, Aadat, Aar2, Aars2, Aasdhppt, Abca2, Abca8b, Abcb10,
Abcb11, Abcc2, Abcd4, Abcf2, Abcg4, Abhd14a, Abhd14b, Abhd17c, Abhd2, Abhd4, Abhd6, Abl1, Abl2, Ablim1, Abracl, Abtb1, Abtb3, Acad9, Accs, Ace, Ace2, Acmsd, Acnat1, Acnat2, Aco2,
Acot2, Acp1, Acp6, Acsbg1, Acsf3, Acsm2, Acss3, Actb, Actn4, Actr1a, Actr1b, Actr3, Actr5, Acvr1, Acyp1, Adam17, Adam23, Adam32, Adamts1, Adamtsl2, Adamtsl4, Adarb1, Adck2, Add1, Adgrg2,
Adgrl2, Adh7, Adipor1, Adpgk, Adprm, Adra1b, Adrm1, Adsl, Adtrp, Aen, Afap1, Afap1l2, Afm, Afmid, Aftph, Agfg1, Ago2, Agrn, Agt, Ahctf1, Ahcyl2, Aimp1, Ak6, Akap12, Akap13,
Akap9, Akr1a1, Akr1b1, Akr1c12, Akr1c13, Akr1c14, Akr1c18, Akr1c19, Akr1c20, Akr1c21, Akr1d1, Akt2, Aktip, Alb, Aldh16a1, Aldh1a2, Alg11, Alg3, Alkbh1, Alkbh3, Alpl, Alyref, Alyref2, Amacr, Ambra1,
Amdhd1, Amer1, Amn, Amotl2, Amz2, Anapc11, Anapc2, Anapc7, Angel1, Angptl3, Angptl4, Angptl8, Ankle2, Ankrd1, Ankrd10, Ankrd12, Ankrd13b, Ankrd13c, Ankrd24, Ankrd26, Ankrd35, Ankrd40, Ankrd46, Anks4b, Ankzf1,
Ano1, Ano8, Anpep, Antxr2, Anxa4, Aox1, Ap1ar, Ap1g1, Ap2b1, Ap2m1, Ap3s2, Ap4e1, Ap5b1, Apba3, Apbb2, Apc, Apcs, Apela, Aqp7, Aqp9, Arel1, Arfgap2, Arhgap1, Arhgap12, Arhgap18,
Arhgap21, Arhgap24, Arhgap26, Arhgap27, Arhgap28, Arhgef10l, Arhgef12, Arhgef7, Arid1a, Arid1b, Arid3a, Arih1, Ark2n, Arl1, Arl2, Arl6ip5, Armc1, Armc6, Armh3, Arnt, Arpc3, Arpc5, Arpin, Arrdc1, Arrdc3,
Asap1, Asb1, Asb15, Ascl4, Asf1a, Asnsd1, Aspa, Asxl1, Atad2, Atad5, Atf3, Atf5, Atf6, Atf6b, Atg10, Atg101, Atg13, Atg7, Atg9a, Atl2, Atoh1, Atox1, Atp13a1, Atp13a4, Atp1b1,
Atp5f1d, Atp5if1, Atp5mc3, Atp5me, Atp5pf, Atp6v0a4, Atp6v1c1, Atp6v1e1, Atp6v1g2, Atp7b, Atp8b5, Atrx, Atxn1l, Atxn2, Atxn2l, Atxn7l1, Aurkaip1, Avpi1, Axin1, Axin2, Azin1, B4galnt3, B4galt3, B4galt5, B4galt7,
Baalc, Babam1, Bace1, Bag1, Bag6, Baiap2l2, Banf1, Banp, Bap1, Baz1a, Baz2b, Bbc3, Bbip1, Bbs5, Bbs9, BC025920, BC029722, Bcar1, Bcar3, Bckdha, Bcl2l1, Bcl2l11, Bcl2l13, Bcl3, Bcl7a,
Bcl9, Bclaf1, Bco1, Bdh2, Bdnf, Bhlhe40, Bhlhe41, Birc6, Blmh, Blnk, Bloc1s4, Bloc1s6, Blvra, Bmf, Bmp6, Bms1, Bnc2, Bnip3l, Bod1, Bod1l, Braf, Brat1, Brca1, Brca2, Brd2,
Brf2, Brix1, Brms1l, Bsdc1, Bst1, Btbd2, Btbd9, Bud13, C1ra, C1rl, C2cd3, C2cd5, C4bp, Cab39, Cactin, Cacul1, Cage1, Calm1, Calm2, Calm3, Calml4, Camk1d, Camk2d, Canx, Capn2,
Capn5, Capns1, Capzb, Card10, Carhsp1, Cars1, Cars2, Casp8, Casp8ap2, Casz1, Cat, Cbarp, Cblc, Cbll1, Cbr4, Cc2d2a, Ccar2, Ccdc136, Ccdc138, Ccdc146, Ccdc159, Ccdc162, Ccdc17, Ccdc170, Ccdc182,
Ccdc191, Ccdc198, Ccdc38, Ccdc47, Ccdc50, Ccdc57, Ccdc59, Ccdc83, Ccdc85c, Ccdc86, Ccdc88a, Ccdc88c, Cchcr1, Ccn1, Ccn2, Ccna2, Ccnf, Ccni, Ccnk, Ccnl1, Ccnt1, Ccnyl1, Ccser2, Cct6b, Cct8,
Ccz1, Cd109, Cd160, Cd200l1, Cd2bp2, Cd36, Cd52, Cd63, Cd82, Cdc123, Cdc16, Cdc25a, Cdc42bpa, Cdc50a, Cdc7, Cdca5, Cdh16, Cdh17, Cdh6, Cdhr2, Cdipt, Cdiptos, Cdk1, Cdk11b, Cdk4,
Cdk5, Cdk5rap1, Cdk8, Cdk9, Cdkal1, Cdkl1, Cdkl3, Cdkn2aip, Cdkn2d, Cdyl, Cebpa, Cebpb, Cebpd, Cebpz, Cenpk, Cenps, Cenpw, Cep104, Cep112, Cep120, Cep128, Cep164, Cep170b, Cep250, Cep295,
Cep295nl, Cep44, Cep55, Cep57, Cep57l1, Cep70, Cercam, Cerkl, Cfap119, Cfap20, Cfap210, Cfap221, Cfap298, Cfap53, Cfap97d1, Cfb, Cfi, Cflar, Cggbp1, Cgrrf1, Chac2, Champ1, Chchd2, Chchd4, Chd1l,
Chd3, Chd6, Chd8, Chd9, Chka, Chkb, Chmp1a, Chmp1b2, Chmp5, Chmp7, Chp1, Chrna4, Chsy1, Chtop, Cic, Cipc, Cirbp, Cisd1, Cited2, Cklf, Cks2, Clcf1, Cldn10, Clec16a, Clec18a,
Clec2d, Clec2h, Clic1, Clmp, Clpp, Cltc, Cltrn, Clu, Cluh, Clybl, Cmah, Cmc4, Cmpk2, Cndp1, Cndp2, Cnep1r1, Cnih4, Cnksr3, Cnot12, Cnot2, Cnot7, Cnot8, Cnp, Cnst, Cntrob,
Coa4, Cog3, Col16a1, Col1a1, Col4a5, Colgalt1, Commd2, Commd4, Commd5, Cop1, Copa, Copg1, Cops4, Cops7b, Cops8, Copz1, Coq4, Coq5, Coq8a, Cotl1, Cox14, Cox15, Cox18, Cox19, Cox5a,
Cox7a2, Cox7a2l, Coxfa4, Cp, Cpap, Cpeb3, Cplx3, Cpn1, Cpped1, Cpq, Cpsf1, Cpsf3, Cpsf4, Cpsf6, Cpt1c, Cpt2, Crb3, Creb3, Creb5, Crebl2, Crem, Crispld2, Crkl, Crlf2, Crnkl1,
Crppa, Crtc2, Cryz, Cryzl2, Cs, Csad, Csf1, Csnk1g2, Cspp1, Csrp1, Cst3, Cstdc2, Cstf2t, Cstf3, Ctbp2, Ctcf, Ctdnep1, Ctdspl, Ctla2b, Ctr9, Ctsd, Ctso, Ctu1, Ctu2, Ctxn3,
Cubn, Cuedc1, Cul4a, Cutc, Cwf19l1, Cx3cl1, Cxcl10, Cxcl5, Cxxc5, Cyb5b, Cyb5d1, Cyb5r4, Cyba, Cyhr1, Cyp11a1, Cyp17a1, Cyp1b1, Cyp2a5, Cyp2c38, Cyp2d26, Cyp2e1, Cyp2j11, Cyp2j5, Cyp39a1, Cyp3a13,
Cyp4a30b, Cyp4a31, Cyp4a32, Cyp4f13, Cys1, Cystm1, Cyth1, Cytip, D130043K22Rik, D5Ertd579e, D630011A20Rik, D630036H23Rik, D630039A03Rik, D8Ertd738e, Daam1, Dab2, Dab2ip, Dact3, Dad1, Dapk2, Dapk3, Dbndd2, Dcaf1, Dcaf10, Dcaf11,
Dcaf8, Dclre1c, Dcp1a, Dcph1, Dctn5, Dctn6, Dctpp1, Dcun1d1, Dcun1d2, Dcun1d5, Dcxr, Ddc, Ddo, Ddr1, Ddx1, Ddx10, Ddx11, Ddx19b, Ddx20, Ddx24, Ddx27, Ddx39a, Ddx3y, Ddx41, Ddx42,
Ddx46, Ddx51, Ddx54, Ddx55, Ddx56, Defb29, Dennd10, Dennd1b, Dennd3, Dennd6b, Depdc5, Depdc7, Depp1, Deptor, Desi1, Dffb, Dgat1, Dhcr7, Dhdds, Dhps, Dhrs7b, Dhx16, Dhx29, Dhx33, Dhx38,
Dhx40, Dhx8, Dido1, Dipk1a, Disp2, Dixdc1, Dlec1, Dlgap5, Dmap1, Dmgdh, Dmtn, Dnaaf10, Dnai7, Dnajb11, Dnajb12, Dnajb4, Dnajb6, Dnajc11, Dnajc16, Dnajc2, Dnlz, Dnm3, Dnmt3a, Dnpep, Dnttip2,
Dock7, Dock9, Dok4, Dpcd, Dph1, Dpm2, Dpm3, Dpp4, Dpp9, Drc8, Drg1, Dst, Dstyk, Dtnb, Dtwd1, Dtymk, Dus1l, Dusp14, Dusp18, Dusp23, Dusp3, Dusp4, Dusp5, Dusp6, Dxo,
Dync1li2, Dync2h1, Dynlt2b, Dzip1l, E030030I06Rik, E2f2, E4f1, Eaf2, Ebf2, Ecd, Ece2, Echdc3, Eci1, Eci2, Eddm3b, Eed, Eef1a1, Eef1akmt4, Eef2, Eeig2, Efcab14, Efcab7, Efna1, Egr1, Egr2,
Ehbp1, Ehf, Ehmt1, Eif1a, Eif1ad, Eif2a, Eif2b1, Eif2b2, Eif2b5, Eif3c, Eif3m, Eif4a1, Eif4a2, Eif4e2, Eif4ebp3, Eif4h, Eif6, Elac1, Elac2, Elf1, Elf3, Ell3, Elmod3, Elob, Eloc,
Elovl6, Elovl7, Elp3, Elp5, Emc4, Emc6, Eml4, Emp1, Emx2, Enc1, Endod1, Engase, Enpep, Enpp6, Entpd2, Entpd7, Entpd8, Entr1, Eny2, Epg5, Ephb3, Ephb4, Ephx1, Epn3, Epo,
Eprs1, Eps15l1, Eps8, Eral1, Erbb2, Erc1, Ercc2, Ercc4, Ercc6l, Erg, Ergic1, Ergic2, Erich1, Erlin2, Erln, Ermp1, Errfi1, Esco2, Esd, Esf1, Espl1, Esr1, Ess2, Esyt2, Etfrf1,
Etl4, Etnppl, Ets1, Ets2, Eva1b, Eva1c, Evi5, Ewsr1, Exd1, Exd2, Exoc2, Exoc4, Exoc7, Exosc2, Exosc4, Exosc5, Ext1, Extl2, Eya2, F11r, F2rl1, Faah, Fabp7, Faf1, Fahd2a,
Fam107b, Fam120b, Fam149b, Fam171a1, Fam185a, Fam20b, Fam220a, Fam227b, Fam229b, Fam3c, Fam3d, Fam43a, Fam53a, Fam8a1, Fanca, Fancc, Fance, Fancl, Farp1, Fars2, Fas, Fblim1, Fbxl18, Fbxl3, Fbxl5,
Fbxl6, Fbxo3, Fbxo36, Fbxo46, Fbxw8, Fbxw9, Fcf1, Fcho2, Fdxacb1, Fem1b, Fermt2, Fga, Fgd3, Fgd4, Fgf1, Fgf5, Fgfrl1, Fggy, Fh1, Fhdc1, Fhip2b, Fhod1, Fibp, Fkbp1a, Fkbp4,
Fkbp5, Flot1, Flot2, Flrt1, Fmn1, Fmnl3, Fmo2, Fn3krp, Fndc3b, Fndc7, Fnip2, Focad, Folr1, Foxa2, Foxc1, Foxj3, Foxp1, Fpgt, Fras1, Frat1, Frg1, Frg2f1, Frmd4a, Frmd4b, Frmd6,
Frrs1, Frs2, Fry, Fryl, Fscn3, Fstl1, Ftcd, Ftl1, Fto, Fuca1, Fut9, Fxr1, Fxr2, Fxyd3, Fyttd1, Fzd1, Fzd2, Fzd5, G430095P16Rik, G6pc1, Gabarapl2, Gabpa, Gabpb2, Gabre, Gadd45g,
Gale, Galnt11, Galnt2, Galnt4, Gamt, Gan, Ganab, Garin1b, Gart, Gas1, Gatad1, Gatad2b, Gatc, Gatd3a, Gba1, Gbf1, Gc, Gcdh, Gclm, Gcnt2, Gcsh, Gdf15, Gem, Gemin6, Gfm1,
Gga1, Ggnbp2, Ggt1, Ghr, Gid8, Gigyf2, Gimap9, Gin1, Ginm1, Gins2, Git2, Gja1, Gjb1, Gjb4, Gk, Glipr1, Glis1, Glis2, Glmp, Glod4, Glyctk, Glyr1, Gm10283, Gm10699, Gm17349,
Gm20390, Gm20403, Gm20538, Gm21974, Gm26938, Gm26965, Gm27029, Gm28044, Gm28557, Gm2a, Gm42791, Gm42878, Gm4861, Gm49948, Gm5148, Gm5447, Gm9903, Gmfb, Gmpr2, Gmps, Gnai2, Gnai3, Gnas, Gnb2, Gne,
Gnpat, Gnpnat1, Gns, Golgb1, Golm1, Golt1a, Gorasp2, Got2, Gpatch4, Gpbar1, Gpn2, Gpr39, Gpr63, Gprc5c, Gpt2, Gramd4, Grb10, Grb7, Grcc10, Grep1, Gripap1, Grwd1, Gsdma2, Gse1, Gsr,
Gss, Gsta1, Gsta3, Gstcd, Gstm1, Gstp1, Gtf2a1, Gtf2e1, Gtf2f2, Gtf2h1, Gtf2h2, Gtf2h3, Gtf2h4, Gtf2h5, Gtf2i, Gtf2ird1, Gtf3c6, Gtpbp1, Gtpbp3, Gtsf1, Guca2b, Gucd1, Guf1, H1f2, H1f3,
H2-DMb2, H2-T24, H2ac11, H2ac13, H2ac18, H2ac22, H2ac23, H2ac4, H2ac6, H2ac7, H2ac8, H2bc4, H2bc7, H2bc9, H3-3a, H3c1, H3c2, H4c1, H6pd, Habp2, Hacd2, Hacl1, Hagh, Hao2, Hapln2,
Harbi1, Hars1, Hars2, Havcr1, Hcn3, Hdac10, Hdac5, Hdac7, Hddc3, Hdgf, Hdgfl2, Heatr5a, Heca, Hectd1, Hectd2, Hectd3, Helq, Herc3, Herc4, Herpud1, Herpud2, Hes1, Hexim1, Hexim2, Hgd,
Hgfac, Hgsnat, Hibch, Hif1a, Hikeshi, Hinfp, Hipk1, Hist1h2ap, Hivep1, Hkdc1, Hmg20b, Hmgxb3, Hmgxb4, Hnf1b, Hnf4a, Hnrnpd, Hnrnpf, Hnrnpul2, Hoga1, Hoxa10, Hoxa3, Hoxa4, Hoxa7, Hoxb5, Hoxb9,
Hps5, Hrct1, Hrob, Hs6st1, Hsd17b11, Hsd17b2, Hsd3b2, Hsd3b9, Hsf3, Hsp90ab1, Hspa8, Hspb1, Hspb2, Hspd1, Hspe1, Htra1, Hus1, Hycc1, Hycc2, Iars2, Iba57, Id1, Id3, Ide, Idh1,
Ier3, Ifit2, Ifit3b, Ifnar1, Ifrd2, Ift122, Ift172, Ift20, Ift27, Ift38, Iftap, Igf2bp1, Igf2bp2, Igfbp1, Ighmbp2, Igsf5, Igsf9, Ikbkb, Il15, Il17rc, Il1rl1, Il33, Il4i1, Ilk, Impdh2,
Inafm2, Inava, Inf2, Ing1, Inmt, Ino80b, Ino80c, Inpp4b, Inppl1, Insr, Ints1, Ints12, Ints2, Ints3, Ints5, Ints7, Ip6k2, Ipo11, Ipo8, Ipo9, Iqank1, Irak1bp1, Irak2, Irgm1, Iscu,
Ist1, Itga1, Itga2b, Itga3, Itgb1, Itgb1bp1, Itgb3bp, Itm2b, Itpa, Itpkb, Itprip, Iws1, Jade1, Jak2, Jmjd1c, Josd1, Kalrn, Kank1, Kansl1, Kat14, Kat2b, Kat6a, Katnal2, Kbtbd11, Kbtbd3,
Kcnj16, Kcnj2, Kcnu1, Kctd10, Kctd11, Kctd5, Kctd7, Kdm1a, Kdm2b, Kdm4a, Kdm5b, Kdm5c, Kdm6a, Kdsr, Keg1, Khk, Khsrp, Kidins220, Kif12, Kif16b, Kif3b, Kif9, Kifap3, Kifc2, Kifc3,
Kiss1, Klb, Klc2, Klc3, Klf13, Klf2, Klhdc10, Klhdc4, Klhdc7a, Klhl18, Klhl20, Kmt2a, Kmt2b, Kng2, Kntc1, Kpna6, Kpnb1, Kptn, Krabd3, Kras, Krcc1, Kremen1, Krr1, Krt18, Krt7,
Krt80, Ksr1, Kxd1, Kyat3, L1cam, Lactb, Lactb2, Lamb1, Lamb3, Lamc3, Lamp2, Lamtor1, Lamtor3, Lamtor5, Lancl1, Lap3, Large1, Large2, Larp1b, Lasp1, Lclat1, Lcorl, Ldc1, Ldlr, Ldlrad3,
Ldlrap1, Leo1, Letm2, Lgals3, Lgals3bp, Lgals4, Lhfpl2, Lhfpl7, Lias, Limch1, Limk2, Lin54, Lin7b, Lin9, Lipm, Litaf, Lix1l, Llgl2, Llph, Lman2, Lmbrd2, Lmna, Lmo7, Lnpep, Lnx2,
Lonp1, Lpin1, Lpp, Lrig1, Lrp10, Lrp12, Lrp2bp, Lrpprc, Lrrc19, Lrrc24, Lrrc47, Lrrc59, Lrrc61, Lrrc8d, Lrrc9, Lrrcc1, Lrrfip1, Lrrfip2, Lrriq3, Lrtm2, Lsg1, Lsm2, Lsm3, Lsm5, Lsm6,
Lsp1, Lss, Lta, Ltf, Ltn1, Ly6e, Ly6g2, Ly6g6c, Lyrm4, Lzic, Lztr1, Lzts3, M6pr, Madd, Mafb, Magi1, Magohb, Maip1, Malrd1, Mamdc4, Maml1, Maml3, Man1b1, Man2c1, Manbal,
Mansc4, Map1lc3a, Map2k1, Map2k3, Map2k5, Map2k6, Map3k1, Map3k20, Map3k21, Map3k5, Map3k7cl, Map4, Map9, Mapk15, Mapkapk2, Mapkapk5, Mapkbp1, Marchf3, Marchf8, Mark3, Mars1, Mast4, Mastl, Mat2a, Mat2b,
Mbd2, Mbd4, Mbd5, Mbl1, Mbnl1, Mboat7, Mcee, Mcf2l, Mcm10, Mcmdc2, Mcur1, Mdc1, Mdga2, Mdm2, Mdm4, Mdn1, Me2, Med14, Med17, Med21, Med24, Med25, Med28, Med29, Med6,
Megf6, Meig1, Mep1a, Met, Metap2, Metrnl, Mettl14, Mettl15, Mettl21e, Mettl23, Mettl25, Mettl3, Mex3c, Mfap1a, Mfap1b, Mfap3l, Mgst2, Mgst3, Mia2, Mia3, Mib1, Mical2, Micos10, Mid1, Mid1ip1,
Mideas, Mief1, Mien1, Mims1, Mims2, Mindy1, Miox, Mitd1, Mitf, Mkks, Mknk2, Mkrn2os, Mkx, Mlf2, Mmab, Mmadhc, Mmd, Mmut, Mnt, Mob3b, Mob3c, Mob4, Mon1b, Mospd3, Mpdz,
Mphosph10, Mplkip, Mpp4, Mri1, Mrm3, Mrnip, Mro, Mroh1, Mroh2a, Mrpl1, Mrpl12, Mrpl20, Mrpl21, Mrpl28, Mrpl3, Mrpl30, Mrpl32, Mrpl35, Mrpl39, Mrpl41, Mrpl42, Mrpl43, Mrpl44, Mrpl46, Mrpl48,
Mrpl55, Mrpl58, Mrpl9, Mrps10, Mrps11, Mrps18c, Mrps21, Mrps23, Mrps28, Mrps31, Mrps33, Msh3, Msh5, Msi2, Msl2, Msl3, Msto1, Mtarc2, Mtch1, Mtcl1, Mterf2, Mtf2, Mtg1, Mthfd1l, Mthfd2,
Mtif3, Mtmr1, Mtmr10, Mtmr11, Mtmr14, Mtmr2, Mtmr3, Mtmr6, Mtmr9, Mtres1, Mtrex, Mttp, Mvb12a, Mvb12b, Mvk, Mxi1, Myb, Mybbp1a, Myc, Myh10, Myh9, Myl1, Myl6, Myl6b, Mylk,
Myo10, Myo1e, Myo5b, Myof, N4bp2l2, Naa12, Naa30, Naa38, Naaa, Naaladl1, Nabp1, Nabp2, Nacc2, Nadk2, Naf1, Nap1l4, Napb, Napg, Napsa, Narf, Nat8f1, Nat8f2, Naxe, Nbeal1, Nbr1,
Ncald, Ncam1, Ncbp2, Ncbp2as2, Ncbp3, Nceh1, Ncf1, Ncoa2, Ncoa7, Ncor2, Ncstn, Ndc80, Nde1, Ndel1, Ndor1, Ndrg1, Ndrg3, Ndst3, Ndufa5, Ndufab1, Ndufaf1, Ndufaf5, Ndufaf7, Ndufb2, Ndufb4,
Ndufb7, Ndufb8, Ndufs2, Ndufs7, Ndufv1, Nectin2, Nedd1, Nedd4, Nedd8, Nedd9, Nek4, Nek7, Nek8, Nelfa, Nelfcd, Nemf, Nemp2, Nes, Neu3, Neurl3, Neurl4, Nf1, Nfat5, Nfatc3, Nfia,
Nfic, Nfkb1, Nfkbie, Nfkbil1, Nherf1, Nherf4, Nhlrc3, Nhsl1, Niban1, Nid2, Nif3l1, Nifk, Nipbl, Nipsnap1, Nit1, Nkain1, Nkiras2, Nmbr, Nme1, Nme5, Nme6, Nmnat1, Nmnat3, Nmral1, Nnt,
Noc4l, Nol12, Nol4, Nolc1, Nop16, Nop53, Nopchap1, Nosip, Npat, Npc1, Npdc1, Npy2r, Nr1d2, Nr1h3, Nr1h4, Nr2c2, Nr2f6, Nr4a2, Nras, Nrbf2, Nrip2, Nsd2, Nsfl1c, Nsl1, Nsmaf,
Nsmf, Nsrp1, Nsun5, Nt5c2, Nt5dc3, Nt5e, Ntn1, Nuak1, Nudcd3, Nudt22, Nudt5, Nudt9, Nuf2, Numb, Nup133, Nup155, Nup160, Nup205, Nup210, Nup42, Nup43, Nup54, Nup88, Nup93, Nupr1,
Nutf2, Nvl, Nxt1, Oas3, Oaz3, Odad3, Odf2, Odf2l, Ogfrl1, Ogg1, Ogt, Oit3, Olah, Olfm3, Oma1, Omd, Onecut1, Opa1, Optn, Or4b12, Or9m1b, Orc4, Orc5, Osbpl10, Osbpl1a,
Osbpl2, Osbpl3, Osbpl8, Osbpl9, Osgepl1, Osgin1, Osr2, Ost4, Otof, Otub1, Otud3, Otud6b, Otud7b, Oxr1, P4ha1, P4ha2, Pabir1, Pacrg, Pacrgl, Paf1, Pafah1b3, Pafah2, Pag1, Pagr1a, Pagr1b,
Pah, Paics, Pakap, Palb2, Palm3, Pam, Pan2, Pan3, Paox, Papss2, Paqr3, Paqr9, Park7, Parp2, Patz1, Paxbp1, Paxip1, Pbdc1, Pbk, Pbx1, Pcbd1, Pcbp1, Pcbp2, Pcbp3, Pcca,
Pcdh17, Pcdh18, Pcdhgc3, Pcgf5, Pcid2, Pcif1, Pck1, Pcm1, Pcnx3, Pcolce, Pcsk9, Pcx, Pdcd5, Pdcl3, Pde12, Pde4c, Pde4d, Pde6d, Pde7a, Pde7b, Pde8a, Pdgfd, Pdk1, Pdk2, Pdss1,
Pdzd7, Pdzk1, Pdzk1ip1, Pear1, Pef1, Pelo, Pelp1, Pemt, Pepf, Per1, Pet100, Pet117, Pex11g, Pex12, Pex19, Pex3, Pex7, Pfdn2, Pfdn4, Pfdn5, Pfkp, Pfn1, Pgap3, Pgd, Pgk1,
Pglyrp2, Pgrmc2, Pgs1, Phactr4, Phc2, Phf14, Phf21a, Phf5a, Phf7, Phf8, Phgdh, Phip, Phlda3, Phldb1, Phldb2, Phospho2, Phpt1, Phrf1, Phyh, Phyhd1, Phyhipl, Pi4k2a, Pias3, Pias4, Picalm,
Pigc, Pigo, Pigs, Pigu, Pigz, Pik3ca, Pik3ip1, Pik3r1, Pik3r2, Pikfyve, Pinx1, Pip4k2b, Pitpnc1, Pja2, Pkhd1, Pkia, Pkig, Pklr, Pkm, Pkp4, Pla2g15, Pla2g7, Plac8, Plaur, Plb1,
Plch1, Plcxd2, Pld3, Plec, Plekha2, Plekha6, Plekha8, Plekhb1, Plekhf1, Plekhg3, Plekhh3, Plekhm1, Plekhm3, Plk1, Plk2, Plod3, Plscr2, Plxnb2, Pm20d1, Pmm1, Pmpca, Pno1, Pnpla6, Pnpla7, Pnpla8,
Pnpt1, Pnrc1, Poc1a, Poc1b, Poc5, Pofut4, Pola1, Poldip2, Polg, Poli, Poll, Polq, Polr1b, Polr1d, Polr1h, Polr1has, Polr2a, Polr2j, Polr2k, Polr2m, Polr3a, Polr3c, Polr3gl, Pomgnt1, Pomt1,
Pop1, Pop7, Pou2f1, Ppa2, Ppara, Ppat, Ppbp, Ppcdc, Ppid, Ppig, Ppil3, Ppil4, Ppil6, Ppme1, Ppox, Ppp1cc, Ppp1r12b, Ppp1r15b, Ppp1r42, Ppp1r9a, Ppp1r9b, Ppp2r5b, Ppp2r5c, Ppp2r5e, Ppp3ca,
Ppp4r3a, Ppp4r3b, Ppp6c, Ppwd1, Pradc1, Prcc, Prdm4, Prelid2, Prelid3b, Prickle1, Prickle2, Prima1, Primpol, Prkaa2, Prkab1, Prkab2, Prkacb, Prkag2, Prkar1b, Prkce, Prkci, Prkcsh, Prkg2, Prkn, Prkrip1,
Prn, Prnp, Proc, Prodh, Prodh2, Prorp, Proser1, Proser2, Prpf31, Prpf38b, Prpf40b, Prr13, Prr14l, Prr5, Prrc2a, Prrg2, Prss23, Prss32, Psat1, Pskh1, Psma1, Psma2, Psmb1, Psmb7, Psmc2,
Psmc4, Psmd1, Psmd14, Psmd2, Psmd3, Psmd4, Psmd5, Psmd6, Psmd7, Psmd9, Psme3ip1, Psmf1, Psmg3, Psph, Ptbp2, Ptcd1, Ptchd4, Ptdss1, Pten, Ptger4, Ptges3l, Ptgfr, Pth1r, Ptk2, Ptov1,
Ptp4a2, Ptpa, Ptpn1, Ptpn13, Ptpn14, Ptpn21, Ptpn22, Ptprm, Pttg1, Pum2, Pxk, Pyurf, Qdpr, Qtrt2, Rab11a, Rab11fip3, Rab13, Rab23, Rab28, Rab33b, Rab34, Rab3il1, Rab3ip, Rab40c, Rabl2,
Rabl3, Rac1, Rad1, Rad17, Rad18, Rad21, Rad52, Rad54l, Rad54l2, Rad9b, Ralb, Ranbp1, Ranbp17, Ranbp2, Ranbp3l, Rangap1, Rap1gap, Rap2a, Rapgef1, Rapgef2, Rapgef3, Rara, Rars1, Rasa2, Rasal2,
Rasd1, Rasl11a, Rassf1, Rassf6, Rassf7, Rb1cc1, Rbak, Rbbp8, Rbbp8nl, Rbl2, Rbm25, Rbm34, Rbm39, Rbm47, Rbm5, Rbm6, Rbm8a, Rbms2, Rbmxl1, Rbpms, Rbsn, Rcan1, Rcc1, Rcc1l, Rchy1,
Rcor1, Rcor2, Rdh14, Rdm1, Recql, Recql5, Rela, Rell1, Repin1, Reps2, Resf1, Retsat, Rev1, Rexo4, Rexo5, Rfc3, Rfc4, Rfesd, Rfx5, Rgl2, Rgs6, Rhbdd3, Rhobtb1, Rhobtb3, Rhot1,
Rhot2, Rhou, Rhpn1, Ric8b, Rida, Rif1, Rigi, Rims1, Rin1, Rin2, Rint1, Riok3, Riox1, Rita1, Rmc1, Rmnd1, Rmp64, Rnaseh2b, Rnasek, Rnd2, Rnf10, Rnf11, Rnf115, Rnf121, Rnf122,
Rnf126, Rnf13, Rnf135, Rnf14, Rnf145, Rnf166, Rnf185, Rnf186, Rnf216, Rnf40, Rnf41, Rnf7, Rnft2, Rnmt, Ro60, Rora, Rpf1, Rpia, Rpl18, Rpl24, Rpl27, Rpl29, Rpl30, Rpl31, Rpl37,
Rpl38, Rpl39, Rpl41, Rpl5, Rpl7l1, Rpl8, Rpl9, Rplp1, Rprd1a, Rprd1b, Rprd2, Rps12, Rps19bp1, Rps20, Rps23rg1, Rps25, Rps26, Rps27, Rps27l, Rps6, Rps6ka3, Rps9, Rpusd2, Rragc, Rreb1,
Rrn3, Rrp8, Rrs1, Rsad2, Rsbn1, Rspry1, Rsrc1, Rsrc2, Rtca, Rtn3, Rtn4, Rtp4, Rtraf, Rubcn, Rufy3, Rufy4, Rundc1, Rundc3a, Rwdd2a, Rxylt1, S100a11, S100a16, S100a4, S100g, Sack1h,
Samd14, Samd4, Sap30, Sap30bp, Sar1b, Sart3, Sash1, Sat1, Sav1, Sbds, Sbk1, Scel, Scfd2, Schip1, Scmh1, Scn2a, Scn3a, Scn5a, Sco1, Scoc, Scp2, Scpep1, Scrt1, Sdad1, Sdc4,
Sde2, Sdhaf3, Sdhd, Sec23b, Sec24a, Sec31a, Secisbp2l, Seh1l, Sel1l, Selenoi, Sema3a, Sema3b, Sema3c, Sema4a, Sema4d, Sema4g, Senp1, Senp2, Senp5, Sephs2, Septin11, Septin4, Septin9, Serac1, Serbp1,
Serf2, Sergef, Serp1, Serpina10, Serpinb6b, Serpine1, Sertad1, Sertad2, Sesn1, Sesn3, Setd1b, Setd3, Setd6, Setx, Sf3a3, Sf3b1, Sf3b2, Sf3b4, Sft2d2, Sfta2, Sgk2, Sgk3, Sgms1, Sh2d4a, Sh3d19,
Sh3glb2, Sh3rf2, Sh3tc1, Sh3tc2, Shb, Shc1, Shcbp1, Shoc2, Shroom3, Shroom4, Sigmar1, Sim1, Sin3a, Sipa1l3, Siral2, Sirt4, Sirt6, Skic8, Skp1, Skp2, Slain2, Slc10a2, Slc10a7, Slc11a2, Slc12a1,
Slc13a1, Slc13a2, Slc13a4, Slc15a2, Slc16a11, Slc16a2, Slc17a1, Slc17a3, Slc17a4, Slc20a1, Slc22a15, Slc22a22, Slc22a26, Slc22a29, Slc22a30, Slc22a6, Slc23a1, Slc25a17, Slc25a19, Slc25a23, Slc25a27, Slc25a29, Slc25a39, Slc25a45, Slc25a51,
Slc26a1, Slc27a2, Slc2a12, Slc2a2, Slc2a5, Slc2a9, Slc30a7, Slc30a9, Slc33a1, Slc34a1, Slc35b1, Slc35b2, Slc35e1, Slc35f2, Slc35f5, Slc35f6, Slc38a2, Slc38a4, Slc38a7, Slc39a10, Slc39a11, Slc39a8, Slc3a1, Slc45a4, Slc48a1,
Slc4a1ap, Slc4a2, Slc4a4, Slc4a9, Slc52a2, Slc5a1, Slc5a10, Slc5a12, Slc5a8, Slc5a9, Slc60a2a, Slc60a2c, Slc61a1, Slc6a13, Slc6a18, Slc6a19, Slc6a20a, Slc6a20b, Slc7a12, Slc7a13, Slc7a15, Slc7a7, Slc9a1, Slc9a5, Slc9a8,
Slco1a5, Slco1a7, Slco1a8, Slco2a1, Slco3a1, Slco5a1, Slirp, Slit2, Slx4ip, Smad1, Smad3, Smad5, Smad7, Smagp, Smarcal1, Smarcc2, Smarcd1, Smarcd2, Smc3, Smchd1, Smco4, Smcr8, Smg6, Smg7, Smg8,
Smim12, Smim24, Smim29, Smim3, Smim30, Smim5, Smlr1, Smn1, Smpd2, Smurf1, Smyd2, Snap23, Snapc2, Snrnp200, Snrpb2, Snrpc, Snrpd3, Snrpe, Snupn, Snx12, Snx14, Snx27, Snx29, Snx30, Snx33,
Snx4, Snx8, Socs1, Socs2, Socs3, Son, Sorbs1, Sorbs2, Sorl1, Sox11, Sp3, Sp4, Spaca6, Spaca7, Spag7, Spart, Spata13, Spata33, Spata6l, Spats2l, Spc25, Spdye4b, Specc1l, Spg11, Spg7,
Sphk2, Spink1, Spmip2, Spns1, Spns2, Spon2, Spopl, Spp1, Spred2, Spring1, Sprr1a, Spry1, Spsb1, Spsb4, Sptbn1, Sptssb, Spty2d1, Sqle, Srgap1, Srgap2, Srgap3, Sri, Srp68, Srpk1, Srr,
Srrm2, Srrm3, Srrm4, Srsf11, Srsf5, Srsf7, Srsf9, Ssbp2, Ssbp3, Ssc4d, Ssh2, Ssna1, Ssr2, Ssrp1, Sstr2, St13, St6gal1, St6galnac3, Stag1, Stam, Stard13, Stard3, Stard7, Stat3, Stat5b,
Steap2, Stk11ip, Stk3, Stk38, Stk39, Stoml1, Stoml2, Stra6, Stra6l, Strap, Strip1, Stt3b, Stx16, Stx18, Stx2, Stxbp3, Styk1, Sucla2, Sugct, Sugp2, Sult1c2, Sult1d1, Sumf1, Sumo1, Suox,
Supt7l, Supv3l1, Surf6, Susd2, Susd6, Svil, Syde1, Syn3, Syne2, Syne4, Synj2, Synpo, Sys1, Syt8, Taco1, Tada1, Taf12, Taf13, Taf3, Taf8, Taf9, Tafa3, Tarbp2, Tardbp, Tars1,
Tars2, Tasp1, Tatdn3, Tax1bp3, Tbc1d1, Tbc1d10a, Tbc1d10b, Tbc1d13, Tbc1d14, Tbc1d19, Tbc1d23, Tbc1d32, Tbc1d7, Tbc1d9, Tbcd, Tbce, Tbck, Tbl3, Tbp, Tbpl1, Tbxas1, Tcaf2, Tcea1, Tcf3, Tcf4,
Tcf7l2, Tchp, Tcirg1, Tcof1, Tcp11l1, Tdrd3, Tdrd7, Tefm, Terf2, Tesk2, Tet2, Tex14, Tfap2b, Tfap4, Tfb1m, Tfb2m, Tfeb, Tfpt, Tfrc, Tg, Tgfa, Tgfbr3, Tgif1, Tgtp1, Tgtp2,
Tha1, Thap12, Thbs4, Them4, Thra, Thumpd1, Timcc, Timd2, Timm10, Timm17a, Timm21, Timm22, Timm44, Timm8b, Timp3, Tinag, Tinagl1, Tinf2, Tiparp, Tjp2, Tk1, Tlcd1, Tlcd3a, Tle3, Tle4,
Tlk2, Tln1, Tln2, Tlr1, Tlr3, Tm4sf1, Tma16, Tmbim1, Tmbim4, Tmbim6, Tmcc1, Tmed4, Tmed6, Tmed7, Tmem120b, Tmem140, Tmem144, Tmem151a, Tmem158, Tmem160, Tmem164, Tmem177, Tmem184c, Tmem203, Tmem204,
Tmem205, Tmem214, Tmem222, Tmem231, Tmem242, Tmem248, Tmem25, Tmem252, Tmem259, Tmem33, Tmem35b, Tmem39a, Tmem43, Tmem71, Tmem72, Tmem9, Tmem92, Tmprss6, Tmt1a, Tnfaip1, Tnfaip2, Tnfaip8, Tnfrsf12a, Tnfsf12, Tnfsf18,
Tnfsfm13, Tnk2, Tnks2, Tnpo2, Tnpo3, Tnrc18, Tnrc6c, Tns1, Tob1, Tob2, Tomm20, Tomm22, Tomm34, Tomm40l, Tomm7, Tomm70a, Top2a, Top3a, Toporsl, Tor2a, Tpd52, Tpd52l2, Tph2, Tpi1, Tprkb,
Tprn, Tpt1, Tpx2, Tra2b, Traf6, Traj28, Traj29, Traj44, Trap1, Trappc1, Trappc2b, Trappc3, Trappc4, Trappc5, Trappc8, Trappc9, Triap1, Trim16, Trim2, Trip11, Trip12, Trip4, Trmt1, Trmt10a, Trmt13,
Trmt2a, Trmt61a, Trp53bp2, Trp53rkb, Trpc4ap, Trpm4, Trpt1, Trub2, Tsc22d2, Tsc22d3, Tsc22d4, Tsen15, Tsen34, Tshr, Tshz1, Tsku, Tsn, Tsnax, Tspan12, Tspan5, Tspan8, Tspo2, Tspyl1, Tspyl2, Tssc4,
Tssk6, Tstd1, Ttc21b, Ttc23, Ttc28, Ttc32, Ttc36, Ttc39d, Ttc4, Ttc9c, Tti1, Tti2, Ttll9, Ttyh2, Tuba1b, Tuba4a, Tube1, Tubgcp3, Tubgcp4, Tut1, Tvp23b, Twf1, Twnk, Txn1, Txnl4a,
Txnl4b, Txnrd1, Txnrd2, Txnrd3, Tysnd1, Tyw1, Tyw2, Tyw3, Tyw5, U2surp, Uaca, Uap1l1, Uba7, Ubap2l, Ube2c, Ube2d2a, Ube2e1, Ube2e3, Ube2f, Ube2g1, Ube2j2, Ube2n, Ube2z, Ube4a, Ubn1,
Ubn2, Ubp1, Ubqln4, Ubr4, Ubr5, Ubxn7, Uchl3, Uchl4, Uchl5, Ufc1, Ufm1, Uggt1, Uggt2, Ugt1a1, Ugt1a10, Ugt1a6a, Ugt1a6b, Ugt2b34, Ugt3a1, Ugt8a, Uhrf2, Ulk2, Umod, Unk, Upp2,
Uqcc2, Uqcc6, Uroc1, Urod, Usb1, Usf3, Ushbp1, Uso1, Usp10, Usp12, Usp20, Usp30, Usp32, Usp36, Usp38, Usp40, Usp43, Usp45, Usp53, Usp8, Usp9x, Utp23, Utp25, Utp3, Uvrag,
Vamp1, Vamp4, Vapb, Vars1, Vash2, Vcpip1, Vdr, Veph1, Vgf, Vgll4, Vill, Vim, Virma, Vit, Vkorc1, Vma12, Vmp1, Vps13b, Vps13d, Vps18, Vps25, Vps28, Vps33b, Vps37a, Vps39,
Vps45, Vps51, Vps72, Vta1, Vtcn1, Vwa5a, Vwa5b2, Vwa7, Wars1, Washc1, Washc3, Wbp4, Wdcp, Wdfy1, Wdfy3, Wdr1, Wdr24, Wdr25, Wdr35, Wdr36, Wdr43, Wdr70, Wdr75, Wdr76, Wdr83,
Wdr83os, Wdr86, Wdr95, Wdsub1, Wfdc15b, Wfdc16, Whr1, Wiz, Wls, Wnk4, Wnt11, Wnt16, Wsb1, Wsb2, Wtap, Xab2, Xbp1, Xndc1, Xntrpc, Xpc, Xpnpep1, Xpnpep2, Xpo7, Xrcc6, Xrn1,
Xtbd1, Xxylt1, Yap1, Yars2, Ydjc, Yif1a, Yipf2, Yju2, Ylpm1, Yme1l1, Ypel4, Ypel5, Ywhah, Ywhaq, Ywhaz, Zbtb11, Zbtb12, Zbtb20, Zbtb22, Zbtb24, Zbtb39, Zbtb40, Zbtb43, Zbtb45, Zbtb7b,
Zc2hc1a, Zc3h10, Zc3h12c, Zc3h6, Zc3hc1, Zcchc4, Zdhhc17, Zdhhc4, Zeb1, Zeb2, Zfand6, Zfas1, Zfp1, Zfp1006, Zfp106, Zfp111, Zfp113, Zfp148, Zfp219, Zfp236, Zfp24, Zfp260, Zfp319, Zfp367, Zfp36l1,
Zfp385b, Zfp395, Zfp398, Zfp40, Zfp408, Zfp41, Zfp414, Zfp444, Zfp467, Zfp512, Zfp521, Zfp536, Zfp560, Zfp568, Zfp574, Zfp579, Zfp595, Zfp598, Zfp608, Zfp62, Zfp622, Zfp629, Zfp637, Zfp644, Zfp646,
Zfp652, Zfp668, Zfp687, Zfp7, Zfp704, Zfp708, Zfp719, Zfp740, Zfp763, Zfp768, Zfp830, Zfp839, Zfp866, Zfp868, Zfp87, Zfp871, Zfp91, Zfp945, Zfp948, Zfp953, Zfp960, Zfp975, Zfp976, Zfpl1, Zfr2,
Zkscan1, Zkscan14, Zkscan5, Zkscan8, Zmym4, Zmynd8, Znfx1, Zng1, Znhit1, Znrd2, Zscan21, Zscan25, Zscan26, Zscan29, Zup1, Zwint, Zyx
